chromatin organization
Candida tropicalis MYA-3404, Gene Ontology annotations

The assembly or remodeling of chromatin composed of DNA complexed with histones, other associated proteins, and sometimes RNA.

Identifier: GO:0006325
Synonyms: chromatin organisation; establishment of chromatin architecture; establishment or maintenance of chromatin architecture
Parent terms: is a cellular component organization
Child terms with annotated genes: nucleosome assembly (13); chromatin remodeling (32); CENP-A containing chromatin assembly (4); heterochromatin organization (7); nucleolar chromatin organization (2)
Aspect: biological process
Evidence codes: IEA electronic annotation

Genes annotated directly: acts upstream of or within, IEA (5):
CTRG_02089 CTRG_02815 CTRG_05642 HST3 SET1

Further genes annotated to more specific terms (36):
HIR1 HHF1 CTRG_04739 NGG1 HTA3 SGO1 CTRG_03829 MCM2 HTB1 HST1 HTA1 HHT1 CTRG_04010 ISW2 SIR2 HHT2 ORC1 SWR1 HAT2 CTRG_02136 YKU80 ORC4 SNF5 HTA2 HAT1
HHF22 CTRG_00635 CTRG_04534 HHT21 CTRG_03994 GCN5 CSE4 CTRG_02434 CAS1 YAF9 NAP1
